Effects of Botulinum toxin
Homo sapiens, Harmonizome dataset PID Pathways

Link: http://public.ndexbio.org/#/network/d236ff84-6191-11e5-8ac5-06603eb7f303
Set type: pathway
Association: protein-pathway associations from curated pathways
Measurement: association by literature curation

Genes (9):
- CHRNA1 (cholinergic receptor nicotinic alpha 1 subunit)
- RAB3GAP2 (RAB3 GTPase activating non-catalytic protein subunit 2)
- RIMS1 (regulating synaptic membrane exocytosis 1)
- SNAP25 (synaptosome associated protein 25)
- STX1A (syntaxin 1A)
- STXBP1 (syntaxin binding protein 1)
- SYT1 (synaptotagmin 1)
- UNC13B (unc-13 homolog B)
- VAMP2 (vesicle associated membrane protein 2)
